Set: MP_ABNORMAL_GRANULOSA_CELL_APOPTOSIS
Species: Mus musculus
Database: MSigDB 2026.2.Mm, Mammalian Phenotype Ontology
Description: change in the timing or the number of granulosa cells undergoing programmed cell death
Exact source: MP:0031015

Members (15):
- Fhl2 (four and a half LIM domains 2)
- Abhd2 (abhydrolase domain containing 2)
- Nr2c2 (nuclear receptor subfamily 2, group C, member 2)
- Gja1 (gap junction protein, alpha 1)
- Bmi1 (Bmi1 proto-oncogene, polycomb ring finger)
- Tmco1 (transmembrane and coiled-coil domains 1)
- Crybb2 (crystallin, beta B2)
- Tbpl2 (TATA box binding protein like 2)
- Atr (ataxia telangiectasia and Rad3 related)
- Aqp8 (aquaporin 8)
- Taf4b (TATA-box binding protein associated factor 4b)
- Gclm (glutamate-cysteine ligase, modifier subunit)
- Clpp (caseinolytic mitochondrial matrix peptidase proteolytic subunit)
- Cyp19a1 (cytochrome P450, family 19, subfamily a, polypeptide 1)
- Cpeb3 (cytoplasmic polyadenylation element binding protein 3)
